microRNA set: GO0004017 adenylate kinase activity
Species: Homo sapiens
Database: miEAA, miRWalk GO mature

microRNAs (14):
hsa-miR-16-5p, hsa-miR-335-5p, hsa-miR-30a-5p, hsa-miR-24-3p, hsa-miR-17-5p, hsa-miR-769-5p, hsa-miR-92a-3p, hsa-miR-98-5p, hsa-miR-124-3p, hsa-miR-320a-3p, hsa-miR-193a-3p, hsa-miR-26b-5p, hsa-miR-324-5p, hsa-miR-197-3p
